viral translational frameshifting
Canis lupus familiaris, Gene Ontology annotations

A process which occurs during viral translation, which involves a translational recoding mechanism called programmed ribosomal frameshifting. This causes the ribosome to alter its reading of the mRNA to an a different open reading frame to produce alternate viral proteins.

Identifier: GO:0075523
Synonyms: ribosomal frameshifting involved in viral translation
Parent terms: is a viral process; part of viral translation
Aspect: biological process
Evidence codes: IBA biological aspect of ancestor; IEA electronic annotation

Genes annotated directly (1):
- SHFL (shiftless antiviral inhibitor of ribosomal frameshifting): involved in, IBA; IEA
